Gene set: Cherubism
Species: Homo sapiens
Database: Enrichr library DisGeNET
Set type: genes associated with a disease
Resource: https://www.disgenet.org

Genes (13):
- SYK (spleen associated tyrosine kinase)
- PLEK (pleckstrin)
- PLCG2 (phospholipase C gamma 2)
- SRC (SRC proto-oncogene, non-receptor tyrosine kinase)
- CALCA (calcitonin related polypeptide alpha)
- PTPN11 (protein tyrosine phosphatase non-receptor type 11)
- PSTPIP2 (proline-serine-threonine phosphatase interacting protein 2)
- TNFSF11 (TNF superfamily member 11)
- TNKS (tankyrase)
- ACP5 (acid phosphatase 5, tartrate resistant)
- TNF (tumor necrosis factor)
- SH3BP2 (SH3 domain binding protein 2)
- NFATC1 (nuclear factor of activated T cells 1)
